Relations of Homo sapiens KLK10 in curated interaction databases, through Pathway Commons

KLK10 interacts with A1BG (BioGRID) [PMID 33961781]; A2M (BioGRID) [PMID 33961781]; AFM (BioGRID) [PMID 33961781]; AGPAT1 (BioGRID) [PMID 33961781]; AGT (BioGRID) [PMID 33961781]; AHSG (BioGRID) [PMID 33961781]; ALB (BioGRID) [PMID 33961781]; APOA1 (BioGRID) [PMID 33961781]; APOA2 (BioGRID) [PMID 33961781]; APOA4 (BioGRID) [PMID 33961781]; APOB (BioGRID) [PMID 33961781]; APOC1 (BioGRID) [PMID 33961781]; APOE (BioGRID) [PMID 33961781]; APOL1 (BioGRID) [PMID 33961781]; APTX (BioGRID) [PMID 33961781]; ARHGDIB (BioGRID) [PMID 33961781]; ATP6AP2 (BioGRID) [PMID 33961781]; AZU1 (BioGRID) [PMID 33961781]; BASP1 (BioGRID) [PMID 33961781]; BCAP31 (IntAct/BioGRID) [PMID 21988832]; BPI (BioGRID) [PMID 33961781]; BPIFA1 (BioGRID) [PMID 33961781]; BPIFB1 (BioGRID) [PMID 33961781]; C18orf21 (BioGRID) [PMID 33961781]; C3 (BioGRID) [PMID 33961781].
KLK10 interacts with C4BPA (BioGRID) [PMID 33961781]; C5 (BioGRID) [PMID 33961781]; C9 (BioGRID) [PMID 33961781]; CAMP (BioGRID) [PMID 33961781]; CCDC103 (IntAct/BioGRID) [PMID 28514442, 33961781]; CCNC (BioGRID) [PMID 33961781]; CCR1 (BioGRID) [PMID 33961781]; CDK15 (IntAct/BioGRID) [PMID 28514442]; CERS3 (BioGRID) [PMID 33961781]; CFB (BioGRID) [PMID 33961781]; CFH (BioGRID) [PMID 33961781]; CFI (BioGRID) [PMID 33961781]; CHIT1 (BioGRID) [PMID 33961781]; CORO1A (BioGRID) [PMID 33961781]; CP (BioGRID) [PMID 33961781]; CST4 (BioGRID) [PMID 33961781]; CTSG (BioGRID) [PMID 33961781]; CYBA (BioGRID) [PMID 33961781]; CYBB (BioGRID) [PMID 33961781]; CYRIB (BioGRID) [PMID 33961781]; DBNL (BioGRID) [PMID 33961781]; DEFA1 (BioGRID) [PMID 33961781]; DEFA1B (BioGRID) [PMID 33961781]; DMBT1 (BioGRID) [PMID 33961781]; DYSF (BioGRID) [PMID 33961781].
KLK10 interacts with E2F6 (BioGRID) [PMID 33961781]; EDC3 (IntAct/BioGRID) [PMID 26186194, 28514442, 33961781]; ELANE (BioGRID) [PMID 33961781]; FCF1 (IntAct/BioGRID) [PMID 28514442, 33961781]; FCGR3A (BioGRID) [PMID 33961781]; FERMT3 (BioGRID) [PMID 33961781]; FGA (BioGRID) [PMID 33961781]; FGB (BioGRID) [PMID 33961781]; FGG (BioGRID) [PMID 33961781]; FLOT2 (BioGRID) [PMID 33961781]; FN1 (BioGRID) [PMID 33961781]; FNDC5 (BioGRID) [PMID 33961781]; FTH1 (IntAct/BioGRID) [PMID 28514442, 33961781]; GC (BioGRID) [PMID 33961781]; GCA (BioGRID) [PMID 33961781]; GMCL1 (IntAct/BioGRID) [PMID 26186194, 28514442, 33961781]; GMFG (BioGRID) [PMID 33961781]; GOT1 (BioGRID) [PMID 33961781]; GSN (BioGRID) [PMID 33961781]; H1-5 (BioGRID) [PMID 33961781]; HBA1 (BioGRID) [PMID 33961781]; HBA2 (BioGRID) [PMID 33961781]; HBB (BioGRID) [PMID 33961781]; HCN1 (BioGRID) [PMID 33961781]; HK3 (BioGRID) [PMID 33961781].
KLK10 interacts with HP (BioGRID) [PMID 33961781]; HPR (BioGRID) [PMID 33961781]; HPX (BioGRID) [PMID 33961781]; HRG (BioGRID) [PMID 33961781]; IGHM (BioGRID) [PMID 33961781]; IGLC2 (BioGRID) [PMID 33961781]; IGLL5 (BioGRID) [PMID 33961781]; ITGA9 (IntAct/BioGRID) [PMID 28514442, 33961781]; ITGAM (BioGRID) [PMID 33961781]; ITGB2 (BioGRID) [PMID 33961781]; ITIH1 (BioGRID) [PMID 33961781]; ITIH2 (BioGRID) [PMID 33961781]; ITIH4 (BioGRID) [PMID 33961781]; JCHAIN (BioGRID) [PMID 33961781]; KNG1 (BioGRID) [PMID 33961781]; L2HGDH (IntAct/BioGRID) [PMID 26186194, 28514442, 33961781]; LACRT (BioGRID) [PMID 33961781]; LCN1 (BioGRID) [PMID 33961781]; LCN2 (BioGRID) [PMID 33961781]; LCP1 (BioGRID) [PMID 33961781]; LRG1 (BioGRID) [PMID 33961781]; LRIF1 (BioGRID/HPRD) [PMID 16169070]; LRRC10 (BioGRID) [PMID 33961781]; LSP1 (BioGRID) [PMID 33961781]; LTF (BioGRID) [PMID 33961781].
KLK10 interacts with LYZ (BioGRID) [PMID 33961781]; MBNL1 (BioGRID) [PMID 33961781]; MLXIPL (BioGRID) [PMID 34461288]; MMP8 (BioGRID) [PMID 33961781]; MMP9 (BioGRID) [PMID 33961781]; MNDA (BioGRID) [PMID 33961781]; MPO (BioGRID) [PMID 33961781]; MUC5AC (BioGRID) [PMID 33961781]; MUC5B (BioGRID) [PMID 33961781]; MYO1F (BioGRID) [PMID 33961781]; NCF2 (BioGRID) [PMID 33961781]; NME2 (BioGRID) [PMID 33961781]; NRSN1 (BioGRID) [PMID 33961781]; OLFM4 (BioGRID) [PMID 33961781]; OR13C3 (BioGRID) [PMID 33961781]; OR2A4 (BioGRID) [PMID 33961781]; OR6C70 (IntAct/BioGRID) [PMID 26186194, 28514442]; ORM1 (BioGRID) [PMID 33961781]; ORM2 (BioGRID) [PMID 33961781]; P2RX6 (BioGRID) [PMID 33961781]; PADI2 (BioGRID) [PMID 33961781]; PADI4 (BioGRID) [PMID 33961781]; PGLYRP1 (BioGRID) [PMID 33961781]; PHF11 (BioGRID) [PMID 33961781]; PHKA1 (BioGRID) [PMID 33961781].
KLK10 interacts with PIGR (BioGRID) [PMID 33961781]; PINK1 (BioGRID) [PMID 33961781]; PON1 (BioGRID) [PMID 33961781]; POTEE (BioGRID) [PMID 33961781]; PPIA (BioGRID) [PMID 33961781]; PPIC (BioGRID) [PMID 33961781]; PPP2R2B (BioGRID) [PMID 33961781]; PPP2R5A (BioGRID) [PMID 33961781]; PPP2R5B (BioGRID) [PMID 33961781]; PPP2R5C (BioGRID) [PMID 33961781]; PRSS16 (BioGRID) [PMID 33961781]; PRTN3 (BioGRID) [PMID 33961781]; PSMD10 (BioGRID) [PMID 33961781]; PTDSS1 (BioGRID) [PMID 33961781]; PTPN6 (BioGRID) [PMID 33961781]; PTPRC (BioGRID) [PMID 33961781]; PTX3 (BioGRID) [PMID 33961781]; PYCARD (BioGRID) [PMID 33961781]; RAB27A (BioGRID) [PMID 33961781]; RAC2 (BioGRID) [PMID 33961781]; RAP1B (BioGRID) [PMID 33961781]; RHOG (BioGRID) [PMID 33961781]; RIF1 (IntAct) [PMID 16169070]; RIPPLY3 (BioGRID) [PMID 33961781]; RSPH9 (BioGRID) [PMID 33961781].
KLK10 interacts with S100A8 (BioGRID) [PMID 33961781]; S100A9 (BioGRID) [PMID 33961781]; S100P (BioGRID) [PMID 33961781]; SAA4 (BioGRID) [PMID 33961781]; SARAF (BioGRID) [PMID 33961781]; SCGB2A1 (BioGRID) [PMID 33961781]; SERPINA1 (BioGRID) [PMID 33961781]; SERPINA6 (BioGRID) [PMID 33961781]; SERPINB10 (BioGRID) [PMID 33961781]; SERPIND1 (BioGRID) [PMID 33961781]; SERPING1 (BioGRID) [PMID 33961781]; SH2D3A (BioGRID) [PMID 33961781]; SIK1 (BioGRID) [PMID 33961781]; SLC25A6 (BioGRID) [PMID 33961781]; SLC37A4 (BioGRID) [PMID 33961781]; SSUH2 (BioGRID) [PMID 33961781]; ST6GALNAC6 (BioGRID) [PMID 33961781]; STK11 (BioGRID) [PMID 33961781]; STOM (BioGRID) [PMID 33961781]; STUB1 (BioGRID) [PMID 33961781]; STX17 (BioGRID) [PMID 33961781]; SUSD3 (IntAct/BioGRID) [PMID 26186194, 28514442]; TBC1D22B (IntAct/BioGRID) [PMID 28514442, 33961781]; TEFM (BioGRID) [PMID 33961781]; TF (BioGRID) [PMID 33961781].
KLK10 interacts with TNFRSF19 (IntAct/BioGRID) [PMID 28514442, 33961781]; UGT1A10 (IntAct/BioGRID) [PMID 26186194, 28514442, 33961781]; VIM (BioGRID) [PMID 33961781]; VTN (BioGRID) [PMID 33961781]; XRCC1 (BioGRID) [PMID 33961781]; ZG16B (BioGRID) [PMID 33961781]; ZSCAN20 (IntAct/BioGRID) [PMID 26186194, 28514442].